# abnormal conditioned place aversion behavior

Organism: Rattus norvegicus
Source: Rat Genome Database, Mammalian Phenotype annotations

anomaly in the ability of an animal to learn and remember an association between an unpleasant or punishing stimuli with a neutral, unchanging environment

Genes whose perturbation gives this phenotype (1):
- Twf1 (twinfilin actin-binding protein 1): PMID:33963280

Identifier: MP:0020428
Synonyms: abnormal conditioned place aversion behaviour
Parent terms: is a abnormal avoidance learning behavior
